Term: heart valve disease
Species: Homo sapiens
Database: DISEASES (Jensen lab), knowledge channel; confidence from 1 to 5
Description: A heart disease involving one or more of the four valves of the heart (the aortic and mitral valves on the left and the pulmonary and tricuspid valves on the right).
Identifier: DOID:4079
Synonyms: heart valve diseases; Valvular Heart Disease; Valvular Heart Diseases
Parent terms: is a heart disease
Child terms with annotated genes: pulmonary valve disease (4); mitral valve disease (1); aortic valve disease (48); Heart Valve Prolapse (1)

Genes annotated directly (2):
- FLNA (filamin A): confidence 5, MedlinePlus
- ELN (elastin): confidence 5, MedlinePlus

Further genes annotated to more specific terms (51):
ABHD11, ACAD9, ACTC1, ACTN2, BAZ1B, BCL7B, BRAF, BUD23, CALR3, CLDN3, CLDN4, CLIP2, CSRP3, DNAJC30, EIF4H, FKBP6, FZD9, GTF2I, GTF2IRD1, GTF2IRD2, hsa-miR-590-5p, JPH2, LAT2, LIMK1, MAP2K1,
METTL27, MLXIPL, MYBPC3, MYH7, MYL2, MYL3, MYOZ2, NCF1, NEXN, NSUN5, PLN, PRKAG2, PTPN11, RAF1, RFC2, STX1A, TBL2, TCAP, TMEM270, TNNI3, TNNT2, TPM1, TRIM50, TTN, VCL,
VPS37D
